Organism: Mus musculus
Source: MSigDB 2026.2.Mm, Mammalian Phenotype Ontology

Members (15):
- Fgf3 (fibroblast growth factor 3)
- Fgf9 (fibroblast growth factor 9)
- Ror2 (receptor tyrosine kinase-like orphan receptor 2)
- Axin1 (axin 1)
- Rpl24 (ribosomal protein L24)
- Ppp5c (protein phosphatase 5, catalytic subunit)
- Npr3 (natriuretic peptide receptor 3)
- Cpap (centrosome assembly and centriole elongation protein)
- Nrarp (Notch-regulated ankyrin repeat protein)
- Dmrt2 (doublesex and mab-3 related transcription factor 2)
- Fgfr2 (fibroblast growth factor receptor 2)
- Rpl38 (ribosomal protein L38)
- Pole4 (polymerase (DNA-directed), epsilon 4 (p12 subunit))
- Mecom (MDS1 and EVI1 complex locus)
- Lrp6 (low density lipoprotein receptor-related protein 6)

Gene set: MP_CAUDAL_VERTEBRAL_FUSION
the union of one or more caudal vertebrae into a single structure in species where this does not normally occur
Exact source: MP:0004619
